# endosomal vesicle fusion

Organism: Aspergillus nidulans FGSC A4
Source: Gene Ontology annotations
Aspect: biological process
Evidence codes: IBA biological aspect of ancestor; IEA electronic annotation

The homotypic fusion of endocytic vesicles to form or add to an early endosome.

Genes annotated directly (4):
- ANIA_00763 (protein vps3): involved in, IBA
- ANIA_03842 (Rab family GTPase rabB): involved in, IEA
- ANIA_04876 (protein vps41): involved in, IBA
- ANIA_00244 (CORVET complex membrane-binding subunit VPS8): involved in, IBA

Identifier: GO:0034058
Synonyms: endosome vesicle fusion
Parent terms: is a vesicle fusion
